Gene set: abnormal stomach wall morphology
Species: Mus musculus (genes given as human orthologs)
Database: Harmonizome dataset MPO Gene-Phenotype Associations
Description: any structural anomaly of the layered structure that makes up the stomach, consisting of a serous coat, a muscular coat, a mucous membrane, and other tissue layers in between (Mammalian Phenotype Ontology, MP_0010783)
Link: http://www.informatics.jax.org/searches/Phat.cgi?id=MP:0010783
Set type: phenotype
Association: gene-phenotype associations from phenotyping studies of knockout mice
Measurement: association by various assays depending on phenotype

Genes (65):
FGF10, A4GNT, THBS1, KCNQ1, TP63, KEAP1, SLC9A1, EZR, CYLD, HRH2, CYBB, NFKB2, FOXL1, AGR2, ATP2A2, CLDN18, BHLHA15, SPDEF, TRIM50, NEUROG3, SHH, SLC9A4, ATP4B, AIRE, INHA,
ERBB3, GDF11, NOS1, SEC23B, SLC4A2, SLC9A2, OCLN, TTC7A, HNF1A, KITLG, CA2, GPX7, IQGAP1, FUT7, DCN, IL6ST, ATP4A, HHIP, RAG2, CA9, SYTL2, VSIG1, SST, TGFB1, GAST,
GRHL3, NKX6-3, CCKBR, KRT4, KCNE2, PDX1, SHARPIN, TFF2, SMAD4, RUNX3, TFF1, SLC26A9, PLG, SMAD1, MCOLN1
